# acute promyelocytic leukemia

Organism: Homo sapiens
Source: Harmonizome dataset HPO Gene-Disease Associations
Set type: phenotype
Association: gene-phenotype associations by mapping disease genes to disease phenotypes
Measurement: association by data aggregation

An acute myeloid leukemia (AML) in which abnormal promyelocytes predominate. It is characterized by the t(15;17)(q22;q12) translocation. There are two variants: the typical and micro granular (hypo granular) variant. This AML is particularly sensitive to treatment with all trans-retinoic acid and has a favorable prognosis. (WHO, 2001) -- 2003. An acute myeloid leukemia (AML) in which abnormal promyelocytes predominate. It is characterized by the t(15;17)(q22;q12) translocation. There are two variants: the typical and microgranular variant. This AML is particularly sensitive to treatment with all trans-retinoic acid and has a favorable prognosis. (WHO, 2001) (Experimental Factor Ontology, EFO_0000224)

Genes (1):
RARA

Link: http://compbio.charite.de/hpoweb/showterm?id=HP:0004836
